# PMC4652621-supp Msv175 Supplementary tables.xlsx-TableS9-supplementary Table S9 Results Of Branch-site REL Tests For Diversifying Selection In Candidate Social Genes REL

Organism: Homo sapiens
Source: Enrichr library Rummagene transcription factors
Set type: gene sets mined from supplementary tables of open-access papers
Resource: https://rummagene.com/

Genes (56):
- ANXA7 (annexin A7)
- APRT (adenine phosphoribosyltransferase)
- AVP (arginine vasopressin)
- AVPR1A (arginine vasopressin receptor 1A)
- CELF6 (CUGBP Elav-like family member 6)
- CHRNB2 (cholinergic receptor nicotinic beta 2 subunit)
- CLN8 (CLN8 transmembrane ER and ERGIC protein)
- CNTNAP2 (contactin associated protein 2)
- CNTNAP4 (contactin associated protein family member 4)
- CTNS (cystinosin, lysosomal cystine transporter)
- DBH (dopamine beta-hydroxylase)
- DDO (D-aspartate oxidase)
- DLG4 (discs large MAGUK scaffold protein 4)
- DNAJC9 (DnaJ heat shock protein family (Hsp40) member C9)
- DRD1 (dopamine receptor D1)
- DRD2 (dopamine receptor D2)
- DRD3 (dopamine receptor D3)
- DRD4 (dopamine receptor D4)
- DVL1 (dishevelled segment polarity protein 1)
- DVL1P1 (dishevelled segment polarity protein 1 pseudogene 1)
- GNB1L (G protein subunit beta 1 like)
- GRID1 (glutamate ionotropic receptor delta type subunit 1)
- GRIN1 (glutamate ionotropic receptor NMDA type subunit 1)
- GRPR (gastrin releasing peptide receptor)
- HPRT1 (hypoxanthine phosphoribosyltransferase 1)
- HRAS (HRas proto-oncogene, GTPase)
- HTT (huntingtin)
- IL1B (interleukin 1 beta)
- KRAS (KRas proto-oncogene, GTPase)
- MAPK8IP2 (mitogen-activated protein kinase 8 interacting protein 2)
- MC4R (melanocortin 4 receptor)
- MKKS (MKKS centrosomal shuttling protein)
- MSS51 (MSS51 mitochondrial translational activator)
- NLGN2 (neuroligin 2)
- NLGN3 (neuroligin 3)
- NMUR2 (neuromedin U receptor 2)
- NR2E1 (nuclear receptor subfamily 2 group E member 1)
- NRXN1 (neurexin 1)
- NRXN2 (neurexin 2)
- NRXN3 (neurexin 3)
- OXTR (oxytocin receptor)
- PNMT (phenylethanolamine N-methyltransferase)
- PPP3CB (protein phosphatase 3 catalytic subunit beta)
- PPT1 (palmitoyl-protein thioesterase 1)
- PTEN (phosphatase and tensin homolog)
- QRFP (pyroglutamylated RFamide peptide)
- RELN (reelin)
- SHANK1 (SH3 and multiple ankyrin repeat domains 1)
- SHANK3 (SH3 and multiple ankyrin repeat domains 3)
- SLC6A4 (solute carrier family 6 member 4)
- SLITRK5 (SLIT and NTRK like family member 5)
- SRPX2 (sushi repeat containing protein X-linked 2)
- TAAR5 (trace amine associated receptor 5)
- TBX1 (T-box transcription factor 1)
- TH (tyrosine hydroxylase)
- VPS13A (vacuolar protein sorting 13 homolog A)

Study: PMC4652621
